# transmitter-gated monoatomic ion channel activity involved in regulation of postsynaptic membrane potential

Organism: Mus musculus
Source: Gene Ontology annotations
Aspect: molecular function
Evidence codes: EXP inferred from experiment; IBA biological aspect of ancestor; IDA direct assay; IEA electronic annotation; IMP mutant phenotype; ISO sequence orthology; ISS sequence or structural similarity

Any transmitter-gated ion channel activity that is involved in regulation of postsynaptic membrane potential.

Genes annotated directly (39):
- Chrna1 (cholinergic receptor nicotinic alpha 1 subunit): enables, IEA; ISO
- Chrna3 (cholinergic receptor, nicotinic, alpha polypeptide 3): enables, IDA (occurs in cholinergic synapse; occurs in superior cervical ganglion) PMID:16162937; IMP (occurs in cholinergic synapse; occurs in superior cervical ganglion) PMID:16162937
- Chrna9 (cholinergic receptor, nicotinic, alpha polypeptide 9): enables, ISO; IEA
- Chrnb1 (cholinergic receptor nicotinic beta 1 subunit): enables, IEA; ISO
- Chrnb2 (cholinergic receptor nicotinic beta 2 subunit): enables, IDA (occurs in cholinergic synapse; occurs in spinal cord) PMID:23811311; IMP (occurs in cholinergic synapse; occurs in spinal cord) PMID:23811311; ISO
- Chrnb4 (cholinergic receptor, nicotinic, beta polypeptide 4): enables, IDA (occurs in cholinergic synapse; occurs in spinal cord) PMID:23811311; IMP (occurs in cholinergic synapse; occurs in spinal cord) PMID:23811311
- Chrnd (cholinergic receptor, nicotinic, delta polypeptide): enables, IEA; ISO
- Chrne (cholinergic receptor, nicotinic, epsilon polypeptide): enables, ISS; ISO
- Chrng (cholinergic receptor, nicotinic, gamma polypeptide): enables, ISS
- Gabra1 (gamma-aminobutyric acid type A receptor subunit alpha 1): enables, EXP (occurs in GABA-ergic synapse; occurs in hippocampal formation) PMID:12466441; IDA (occurs in GABA-ergic synapse; occurs in hippocampal formation) PMID:12466441; IMP (occurs in GABA-ergic synapse; occurs in hippocampal formation) PMID:12466441; IBA
- Gabra2 (gamma-aminobutyric acid type A receptor subunit alpha 2): enables, IBA; IEA; ISO
- Gabra3 (gamma-aminobutyric acid type A receptor subunit alpha 3): enables, EXP (occurs in GABA-ergic synapse; occurs in amygdala) PMID:22666188; IDA (occurs in GABA-ergic synapse; occurs in amygdala) PMID:22666188; IBA; ISO
- Gabra4 (gamma-aminobutyric acid type A receptor subunit alpha 4): enables, IBA; ISO; IEA
- Gabra5 (gamma-aminobutyric acid type A receptor subunit alpha 5): enables, IBA; ISO; IEA
- Gabra6 (gamma-aminobutyric acid type A receptor subunit alpha 6): enables, EXP (occurs in cerebellar Golgi cell to granule cell synapse) PMID:26134650; IDA (occurs in cerebellar Golgi cell to granule cell synapse) PMID:26134650; IBA
- Gabrb1 (gamma-aminobutyric acid type A receptor subunit beta 1): enables, ISO; IEA
- Gabrb2 (gamma-aminobutyric acid type A receptor subunit beta 2): enables, IDA (occurs in GABA-ergic synapse; occurs in cerebellum) PMID:26179122; IMP (occurs in GABA-ergic synapse; occurs in cerebellum) PMID:26179122
- Gabrb3 (GABRB3, gamma-aminobutyric acid type A receptor subunit beta 3): enables, IDA (occurs in GABA-ergic synapse; occurs in cerebral cortex) PMID:12522165; IMP (occurs in GABA-ergic synapse; occurs in cerebral cortex) PMID:12522165
- Gabrd (gamma-aminobutyric acid (GABA) A receptor, subunit delta): enables, IDA (occurs in GABA-ergic synapse; occurs in hippocampal formation) PMID:14627650; IMP (occurs in GABA-ergic synapse; occurs in hippocampal formation) PMID:14627650
- Gabre (gamma-aminobutyric acid (GABA) A receptor, subunit epsilon): enables, IBA; ISO
- Gabrg2 (gamma-aminobutyric acid type A receptor, subunit gamma 2): enables, IDA (occurs in GABA-ergic synapse; occurs in cerebral cortex) PMID:15659595; IMP (occurs in GABA-ergic synapse; occurs in cerebral cortex) PMID:15659595; IBA
- Gabrg3 (gamma-aminobutyric acid type A receptor, subunit gamma 3): enables, IDA (occurs in GABA-ergic synapse; occurs in cerebral cortex) PMID:10536013; IMP (occurs in GABA-ergic synapse; occurs in cerebral cortex) PMID:10536013; IBA
- Gabrr2 (gamma-aminobutyric acid type A receptor subunit rho 2): enables, ISO; IEA
- Glra1 (glycine receptor, alpha 1 subunit): enables, IDA (occurs in glycinergic synapse; occurs in medulla oblongata) PMID:28724750; IMP (occurs in glycinergic synapse; occurs in medulla oblongata) PMID:28724750
- Glra2 (glycine receptor, alpha 2 subunit): enables, IDA (occurs in glycinergic synapse; occurs in retina) PMID:19528249; IMP (occurs in glycinergic synapse; occurs in retina) PMID:19528249
- Glrb (glycine receptor, beta subunit): enables, IDA (occurs in glycinergic synapse; occurs in brainstem) PMID:16672662; IMP (occurs in glycinergic synapse; occurs in brainstem) PMID:16672662
- Gria1 (glutamate receptor, ionotropic, AMPA1 (alpha 1)): enables, IDA (occurs in glutamatergic synapse; occurs in hippocampal formation) PMID:11431570; IMP (occurs in glutamatergic synapse; occurs in hippocampal formation) PMID:11431570; IDA PMID:29490264; IBA; 2 more
- Gria2 (glutamate receptor, ionotropic, AMPA2 (alpha 2)): enables, IDA (occurs in Schaffer collateral - CA1 synapse) PMID:29230056; IMP (occurs in Schaffer collateral - CA1 synapse) PMID:29230056; IBA; ISO; 1 more
- Gria3 (glutamate receptor, ionotropic, AMPA3 (alpha 3)): enables, IDA (occurs in parallel fiber to Purkinje cell synapse) PMID:28103481; IMP (occurs in parallel fiber to Purkinje cell synapse) PMID:28103481; IBA; IEA
- Gria4 (glutamate receptor, ionotropic, AMPA4 (alpha 4)): enables, IDA (occurs in glutamatergic synapse; occurs in dorsal plus ventral thalamus) PMID:21857658; IMP (occurs in glutamatergic synapse; occurs in dorsal plus ventral thalamus) PMID:21857658; IBA; IEA
- Grid1 (glutamate receptor, ionotropic, delta 1): enables, IDA (part of synaptic signaling via neuropeptide; occurs in dopaminergic neuron; occurs in postsynaptic density membrane) PMID:28696429; IBA
- Grid2 (glutamate receptor, ionotropic, delta 2): enables, IBA; IEA; ISO
- Grik2 (glutamate receptor, ionotropic, kainate 2 (beta 2)): enables, EXP (occurs in hippocampal mossy fiber to CA3 synapse) PMID:22345355; IDA (occurs in hippocampal mossy fiber to CA3 synapse) PMID:22345355; IMP (occurs in hippocampal mossy fiber to CA3 synapse) PMID:22345355; IDA (occurs in hippocampal mossy fiber to CA3 synapse) PMID:9580260; 2 more
- Grik5 (glutamate receptor, ionotropic, kainate 5 (gamma 2)): enables, EXP (occurs in hippocampal mossy fiber to CA3 synapse) PMID:22345355; IDA (occurs in hippocampal mossy fiber to CA3 synapse) PMID:22345355; IMP (occurs in hippocampal mossy fiber to CA3 synapse) PMID:22345355; IBA
- Grin2a (glutamate receptor, ionotropic, NMDA2A (epsilon 1)): enables, IBA; ISO
- Grin2b (glutamate receptor, ionotropic, NMDA2B (epsilon 2)): enables, IBA; ISO
- Grin2c (glutamate receptor, ionotropic, NMDA2C (epsilon 3)): enables, IDA (occurs in glutamatergic synapse; occurs in cerebellum) PMID:8987814; IMP (occurs in glutamatergic synapse; occurs in cerebellum) PMID:8987814; IBA
- Grin2d (glutamate receptor, ionotropic, NMDA2D (epsilon 4)): enables, IBA; ISO; IEA
- Grin3a (glutamate receptor ionotropic, NMDA3A): enables, IDA (occurs in glutamatergic synapse; occurs in ventral tegmental area) PMID:24183704; IMP (occurs in glutamatergic synapse; occurs in ventral tegmental area) PMID:24183704; IBA

Genes annotated directly: enables, IBA (5):
Gabrg1, Grik1, Grik3, Grik4, Grin3b

Genes annotated directly: enables, ISO (4):
- Chrna7 (cholinergic receptor, nicotinic, alpha polypeptide 7)
- Grin1 (glutamate receptor, ionotropic, NMDA1 (zeta 1))
- Chrna10 (cholinergic receptor, nicotinic, alpha polypeptide 10)
- Chrna4 (cholinergic receptor, nicotinic, alpha polypeptide 4)

Further genes annotated to more specific terms (4):
Chrna2 Chrna5 Chrna6 Chrnb3

Identifier: GO:1904315
Parent terms: is a transmitter-gated monoatomic ion channel activity
Child terms with annotated genes: acetylcholine-gated monoatomic cation-selective channel activity (16)
